microRNA: cfa-miR-450b
Species: Canis lupus familiaris
Database: miRDB v6.0
Method: targets predicted by MirTarget, scored from 50 to 100; a score above 80 is most likely real

Predicted targets, score 80 to 90 (125):
- LOC481841 (glutathione S-transferase-like)
- PI15 (peptidase inhibitor 15)
- TBC1D15 (TBC1 domain family member 15)
- NAV3 (neuron navigator 3)
- BNIP1 (BCL2 interacting protein 1)
- GABBR2 (gamma-aminobutyric acid type B receptor subunit 2)
- PIN1 (peptidylprolyl cis/trans isomerase, NIMA-interacting 1)
- PLCL1 (phospholipase C like 1 (inactive))
- C5H1orf174 (chromosome 5 C1orf174 homolog)
- TPST2 (tyrosylprotein sulfotransferase 2)
- GPC6 (glypican 6)
- MBLAC2 (metallo-beta-lactamase domain containing 2)
- LRRC2 (leucine rich repeat containing 2)
- RNF43 (ring finger protein 43)
- GNG2 (G protein subunit gamma 2)
- RIMBP2 (RIMS binding protein 2)
- CCDC170 (coiled-coil domain containing 170)
- PARP8 (poly(ADP-ribose) polymerase family member 8)
- GABPB2 (GA binding protein transcription factor subunit beta 2)
- ENOX2 (ecto-NOX disulfide-thiol exchanger 2)
- ACVR1 (activin A receptor type 1)
- PLXDC2 (plexin domain containing 2)
- EZR (ezrin)
- CHFR (checkpoint with forkhead and ring finger domains)
- MAP3K13 (mitogen-activated protein kinase kinase kinase 13)
- OLFM3 (olfactomedin 3)
- PAIP1 (poly(A) binding protein interacting protein 1)
- BLOC1S5 (biogenesis of lysosomal organelles complex 1 subunit 5)
- AIMP1 (aminoacyl tRNA synthetase complex interacting multifunctional protein 1)
- ADAM19 (ADAM metallopeptidase domain 19)
- CACNA1C (calcium voltage-gated channel subunit alpha1 C)
- BARHL1 (BarH like homeobox 1)
- NEK10 (NIMA related kinase 10)
- HIPK1 (homeodomain interacting protein kinase 1)
- SLC30A7 (solute carrier family 30 member 7)
- SERINC5 (serine incorporator 5)
- HERC3 (HECT and RLD domain containing E3 ubiquitin protein ligase 3)
- ARID1A (AT-rich interaction domain 1A)
- SLC2A4 (solute carrier family 2 member 4)
- PAN2 (poly(A) specific ribonuclease subunit PAN2)
- WSB1 (WD repeat and SOCS box containing 1)
- LUM (lumican)
- TMX3 (thioredoxin related transmembrane protein 3)
- KRT20 (keratin 20)
- LOC106558237 (histone H3-4-like)
- SPIN4 (spindlin family member 4)
- SLC4A9 (solute carrier family 4 member 9)
- GNA12 (G protein subunit alpha 12)
- C21H11orf58 (chromosome 21 C11orf58 homolog)
- SPRY1 (sprouty RTK signaling antagonist 1)
- DNAJB1 (DnaJ heat shock protein family (Hsp40) member B1)
- NKAIN3 (sodium/potassium transporting ATPase interacting 3)
- CLIP4 (CAP-Gly domain containing linker protein family member 4)
- MAB21L2 (mab-21 like 2)
- PLEKHA7 (pleckstrin homology domain containing A7)
- CBLB (Cbl proto-oncogene B)
- GEM (GTP binding protein overexpressed in skeletal muscle)
- TMEM178A (transmembrane protein 178A)
- BNIP2 (BCL2 interacting protein 2)
- SLC39A14 (solute carrier family 39 member 14)
- MCM8 (minichromosome maintenance 8 homologous recombination repair factor)
- ZBTB10 (zinc finger and BTB domain containing 10)
- PBX1 (PBX homeobox 1)
- KRT26 (keratin 26)
- MARCHF7 (membrane associated ring-CH-type finger 7)
- HMGB1 (high mobility group box 1)
- PABPC1 (poly(A) binding protein cytoplasmic 1)
- TTBK2 (tau tubulin kinase 2)
- CDC42EP3 (CDC42 effector protein 3)
- IKZF2 (IKAROS family zinc finger 2)
- TCEAL1 (transcription elongation factor A like 1)
- FAM228B (family with sequence similarity 228, member B)
- DMRT1 (doublesex and mab-3 related transcription factor 1)
- ZNF451 (zinc finger protein 451)
- SLC25A32 (solute carrier family 25 member 32)
- RAB3IP (RAB3A interacting protein)
- COL17A1 (collagen type XVII alpha 1 chain)
- ZNF311 (zinc finger protein 311)
- PHF20L1 (PHD finger protein 20 like 1)
- CSDE1 (cold shock domain containing E1)
- DLK1 (delta like non-canonical Notch ligand 1)
- C1H18orf63 (chromosome 1 C18orf63 homolog)
- GNAI3 (G protein subunit alpha i3)
- LPAR3 (lysophosphatidic acid receptor 3)
- ENTREP1 (endosomal transmembrane epsin interactor 1)
- FGF12 (fibroblast growth factor 12)
- NBEAL1 (neurobeachin like 1)
- ZNF287 (zinc finger protein 287)
- YEATS2 (YEATS domain containing 2)
- AADAT (aminoadipate aminotransferase)
- MAP7 (microtubule associated protein 7)
- PDPN (podoplanin)
- PSD3 (pleckstrin and Sec7 domain containing 3)
- ESAM (endothelial cell adhesion molecule)
- ARPC5 (actin related protein 2/3 complex subunit 5)
- MOSPD2 (motile sperm domain containing 2)
- PDE10A (phosphodiesterase 10A)
- RPP14 (ribonuclease P/MRP subunit p14)
- EMX2 (empty spiracles homeobox 2)
- SP4 (Sp4 transcription factor)
- IGSF11 (immunoglobulin superfamily member 11)
- RFC1 (replication factor C subunit 1)
- STAT4 (signal transducer and activator of transcription 4)
- ZNF516 (zinc finger protein 516)
- GIMAP2 (GTPase, IMAP family member 2)
- SLBP (stem-loop histone mRNA binding protein)
- TMEM131 (transmembrane protein 131)
- MSR1 (macrophage scavenger receptor 1)
- MAMDC2 (MAM domain containing 2)
- ITGA1 (integrin subunit alpha 1)
- ESR1 (estrogen receptor 1)
- CBX6 (chromobox 6)
- VCPIP1 (valosin containing protein interacting protein 1)
- PLSCR4 (phospholipid scramblase 4)
- CCT3 (chaperonin containing TCP1 subunit 3)
- CYP2C41 (cytochrome P450 2C41)
- PPARG (peroxisome proliferator activated receptor gamma)
- KCTD1 (potassium channel tetramerization domain containing 1)
- MBNL1 (muscleblind like splicing regulator 1)
- ABCA1 (ATP binding cassette subfamily A member 1)
- COQ2 (coenzyme Q2, polyprenyltransferase)
- CHCHD4 (coiled-coil-helix-coiled-coil-helix domain containing 4)
- SPRY2 (sprouty RTK signaling antagonist 2)
- BCL2A1 (BCL2 related protein A1)
- IL20RB (interleukin 20 receptor subunit beta)

Predicted targets, score 90 to 100 (71):
ANKS1B, AP3M1, APBB3, ATP11C, BACH2, BZW1, CAMK1D, CCAR1, CDC5L, CFL2, CHD6, CHMP2B, CNOT7, CREG1, DCP1A, DENND10, EBF1, EDIL3, EEF1AKMT1, ELAVL4, ETV6, FOXN3, GABRG1, GALNT15, GDAP1,
GPR158, HERC4, HLCS, HNRNPK, KCNIP3, LAMP2, LAYN, LRP6, MAN1A1, MBNL3, MED26, MEF2C, MERTK, MRPL35, NELL2, NUDCD2, NUFIP2, OR5AC26, PAX9, PDS5A, PHF20, PIP5K1B, PLEKHS1, PPP2R3A, PTPRR,
PURA, RARG, SPTBN4, SPTSSB, SUPV3L1, TBC1D30, THRB, TLCD3A, TMEM154, TMEM255A, TMEM260, TMEM38B, TPP2, TRPM3, TUBA4A, UNC5D, USP33, VGLL3, ZBTB43, ZIC3, ZNF367

Transcript models since retired from RefSeq, score 80 or more (390):
XM_005621401, XM_538284, XM_005615872, XM_014108778, XM_005641552, XM_014110182, XM_014117673, XM_005641706, XM_545808, XM_005641885, XM_005628959, XM_014115699, XM_014113103, XM_005634342, XM_005615301, XM_014120006, XM_014121236, XM_862860, XM_005629116, XM_014110183, XM_014106503, XM_014120004, XM_005635073, XM_014121863, XM_014110379,
XM_850386, XM_005627037, XM_005640597, XM_532613, XM_546818, XM_014110995, XM_005615713, XM_005637263, XM_014112266, XM_014108422, XM_014113096, XM_549199, XM_014110960, XM_005615862, XM_005619619, XM_005615517, XM_014112853, XM_005639439, XM_003432496, XM_005634332, XM_014112768, XM_861842, XM_014110612, XM_005618898, XM_014112798,
XM_005630629, XM_005639175, XM_014116020, XM_014108932, XM_014117901, XM_005631866, XM_014110997, XM_005620083, XM_005640222, XM_005640195, XM_014114535, XM_005630630, XM_014110270, XM_005629178, XM_014112852, XM_014110181, XM_003435650, XM_856052, XM_005619478, XM_005621531, XM_014116703, XM_014111087, XM_014106914, XM_014110904, XM_005640466,
XM_014122720, XM_005634584, XM_005621532, XM_005634585, XM_014110999, XM_005635613, XM_014112820, XM_014120307, XM_005629927, XM_005628960, XM_014110179, XM_014113373, XM_005639796, XM_014120306, XM_014119351, XM_539175, XM_014121378, XM_014110178, XM_005621402, XM_005635626, XM_014108298, XM_005632038, XM_005629117, XM_014107860, XM_014110633,
XM_005632736, XM_005641809, XM_005637407, XM_005634546, XM_014113099, XM_538268, XM_005639516, XM_005628956, XM_014117225, XM_005634344, XM_005632330, XM_014118118, XM_005629113, XM_005640221, XM_005635555, XM_005632037, XM_543441, XM_005639513, XM_014110185, XM_014113092, XM_014107016, XM_014114137, XM_005639797, XM_005635070, XM_014107858,
XM_005620893, XM_005617274, XM_014119283, XM_014107603, XM_005625623, XM_014112248, XM_005634473, XM_014122718, XM_005633257, XM_014110611, XM_857314, XM_014108933, XM_544664, XM_005615864, XM_014106499, XM_014121535, XM_014112822, XM_005634333, XM_014120005, XM_005635617, XM_014110269, XM_014120619, XM_005621399, XM_014118119, XM_005634586,
XM_014110553, XM_014107857, XM_005636781, XM_005630351, XM_014116697, XM_005618899, XM_014113159, XM_014106504, XM_535590, XM_014108297, XM_014109782, XM_005619796, XM_005639519, XM_014112839, XM_005619059, XM_005641812, XM_014112842, XM_545786, XM_014122028, XM_005618966, XM_005615305, XM_014118639, XM_005627039, XM_014106739, XM_535270,
XM_014120012, XM_005631776, XM_005641708, XM_547308, XM_543250, XM_005633255, XM_014110584, XM_005623718, XM_014113102, XM_014106546, XM_857873, XM_843445, XM_014118640, XM_014110169, XM_014108704, XM_014113107, XM_005628957, XM_005621403, XM_014116488, XM_005634343, XM_014122715, XM_014113109, XM_005638057, XM_005638737, XM_014118155,
XM_005627035, XM_546374, XM_014116119, XM_005628793, XM_014122721, XM_014110614, XM_014118253, XM_005634577, XM_014122714, XM_005635637, XM_014112841, XM_856020, XM_005639448, XM_005638318, XM_014116701, XM_014118154, XM_005636088, XM_005629115, XM_014110175, XM_014117669, XM_536371, XM_005640596, XM_537432, XM_014108292, XM_005623733,
XM_532184, XM_014118028, XM_536971, XM_005629111, XM_005639918, XM_014108936, XM_005634579, XM_005641707, XM_014118413, XM_005640468, XM_014118423, XM_014108931, XM_005630631, XM_014111090, XM_844167, XM_014111091, XM_014111744, XM_005627034, XM_014112318, XM_545293, XM_014120495, XM_014118794, XM_014112319, XM_014116700, XM_014107861,
XM_005640615, XM_014110174, XM_014120013, XM_005621404, XM_014112795, XM_005634334, XM_014110173, XM_014119693, XM_005615866, XM_005639767, XM_014111743, XM_014110180, XM_014109740, XM_014109099, XM_014121802, XM_014119347, XM_014118095, XM_014107535, XM_014122717, XM_014117211, XM_005620084, XM_014111745, XM_005642083, XM_014112791, XM_014118027,
XM_014107323, XM_014110998, XM_005615566, XM_005616779, XM_014110996, XM_014114325, XM_014117154, XM_014110375, XM_014109376, XM_843260, XM_014111089, XM_005634582, XM_005629112, XM_005617273, XM_014116355, XM_005635615, XM_005618124, XM_014106913, XM_014108301, XM_005615565, XM_014112823, XM_005636065, XM_014112796, XM_014117229, XM_846336,
XM_005618880, XM_005639441, XM_014110176, XM_005639502, XM_014112840, XM_014120003, XM_014113426, XM_005615522, XM_014108935, XM_005635616, XM_014111962, XM_005635720, XM_014107862, XM_848558, XM_014108934, XM_005639449, XM_014110610, XM_014118172, XM_014118414, XM_014111757, XM_014109556, XM_014111742, XM_535698, XM_014121837, XM_014111002,
XM_005615303, XM_005622060, XM_014118630, XM_005632039, XM_848259, XM_014114536, XM_005634581, XM_005633672, XM_005634583, XM_005630632, XM_014110177, XM_005629110, XM_005615987, XM_014111961, XM_014115490, XM_014122719, XM_014110376, XM_005617746, XM_005615988, XM_014115882, XM_003434067, XM_014118796, XM_014112821, XM_014110613, XM_014110184,
XM_014112275, XM_005639514, XM_014109780, XM_005639961, XM_005621152, XM_014113379, XM_014112800, XM_005615883, XM_005623737, XM_014111000, XM_003434068, XM_861130, XM_014122722, XM_014110323, XM_014111001, XM_014117153, XM_005615868, XM_549615, XM_005638688, XM_014106275, XM_014122293, XM_005641551, XM_014107591, XM_014113112, XM_014109324,
XM_014113101, XM_003434511, XM_005638902, XM_014118795, XM_844550, XM_843128, XM_014108699, XM_005639510, XM_005616780, XM_848815, XM_014109783, XM_014107998, XM_014108025, XM_014119694, XM_547086
